Set: prc1
Organism: Homo sapiens
Source: Harmonizome dataset GeneRIF Biological Term Annotations
Set type: biological term
Association: gene-biological term associations from literature-supported statements describing functions of genes
Measurement: association by literature curation
protein regulator of cytokinesis 1. This gene encodes a protein that is involved in cytokinesis. The protein is present at high levels during the S and G2/M phases of mitosis but its levels drop dramatically when the cell exits mitosis and enters the G1 phase. It is located in the nucleus during interphase, becomes associated with mitotic spindles in a highly dynamic manner during mitosis, and localizes to the cell mid-body during cytokinesis. This protein has been shown to be a substrate of several cyclin-dependent kinases (CDKs). It is necessary for polarizing parallel microtubules and concentrating the factors responsible for contractile ring assembly. Alternative splicing results in multiple transcript variants. [provided by RefSeq, Jun 2012] (NCBI Entrez Gene Database, 9055)

Genes (14):
- AUTS2 (activator of transcription and developmental regulator AUTS2)
- CBX2 (chromobox 2)
- CCNB2 (cyclin B2)
- CLASP1 (cytoplasmic linker associated protein 1)
- DNAJC2 (DnaJ heat shock protein family (Hsp40) member C2)
- HSF2 (heat shock transcription factor 2)
- KIF4A (kinesin family member 4A)
- MYC (MYC proto-oncogene, bHLH transcription factor)
- PCGF2 (polycomb group ring finger 2)
- PLK1 (polo like kinase 1)
- PRC1 (protein regulator of cytokinesis 1)
- REST (RE1 silencing transcription factor)
- SCML2 (Scm polycomb group protein like 2)
- TP53 (tumor protein p53)
